Solitary Median Maxillary Central Incisor
Homo sapiens, Harmonizome dataset DisGeNET Gene-Disease Associations

Link: https://www.disgenet.org/browser/0/1/0/C1840235
Set type: disease
Association: gene-disease associations curated from genetic association studies
Measurement: genetic association by data aggregation from genome-wide association and other genetic association studies

Genes (20):
GAS1, ANKRD11, FGF8, TGIF1, ZIC2, SIX3, SUFU, CDON, GLI2, DISP1, FOXH1, SHH, EVC2, EVC, BCOR, CRIPTO, PTCH1, DLL1, NODAL, FGFR1
